GO term: neuron intrinsic apoptotic signaling pathway in response to oxidative stress
Species: Macaca mulatta
Database: Gene Ontology annotations
Description: The series of molecular signals in which an intracellular signal is conveyed to trigger the apoptotic death of a neuron. The pathway is induced in response to oxidative stress, a state often resulting from exposure to high levels of reactive oxygen species, and ends when the execution phase of apoptosis is triggered.
Identifier: GO:0036480
Parent terms: is a intrinsic apoptotic signaling pathway in response to oxidative stress; part of neuron apoptotic process
Aspect: biological process
Evidence codes: IEA electronic annotation

Genes annotated directly (1):
- MAP3K5 (mitogen-activated protein kinase kinase kinase 5): involved in, IEA
